# PD179568

Organism: Homo sapiens
Source: Probes & Drugs

Targets (4):
- HTR1A (5-hydroxytryptamine receptor 1A): biochemical pActivity 6.69
- HTR2A (5-hydroxytryptamine receptor 2A): biochemical pActivity 5.51
- HTR2B (5-hydroxytryptamine receptor 2B): biochemical pActivity 5.51
- HTR2C (5-hydroxytryptamine receptor 2C): biochemical pActivity 5.51
